oxidative demethylation (GO:0070989)
Danio rerio, FishEnrichr library GO Biological Process GeneRIF

Set type: genes linked to the term through PubMed papers that mention both

Genes (9):
- aicda (activation induced cytidine deaminase)
- tet2 (tet methylcytosine dioxygenase 2)
- ube2ia (ubiquitin-conjugating enzyme E2Ia)
- mbd4 (methyl-CpG binding domain protein 4)
- kdm6bb (lysine demethylase 6B b)
- 192346
- pou6f2 (POU class 6 homeobox 2)
- tet3 (tet methylcytosine dioxygenase 3)
- kdm6ba (lysine demethylase 6Ba)
